# positive regulation of metanephric DCT cell differentiation

Organism: Canis lupus familiaris
Source: Gene Ontology annotations
Aspect: biological process
Evidence codes: ISS sequence or structural similarity

Any process that activates or increases the frequency, rate or extent of metanephric DCT cell differentiation.

Genes annotated directly (1):
- PAX8 (paired box 8): involved in, ISS

Identifier: GO:2000594
Synonyms: positive regulation of metanephric distal convoluted tubule cell differentiation
Parent terms: is a positive regulation of cell differentiation; is a regulation of metanephric DCT cell differentiation
Regulates: positively regulates metanephric DCT cell differentiation
